Troyer syndrome
Danio rerio, Alliance of Genome Resources disease annotations

A hereditary spastic paraplegia that is characterized by spasticity of the leg muscles, progressive muscle weakness, paraplegia, muscle wasting in the hands and feet (distal amyotrophy), small stature, developmental delay, learning disorders, speech difficulties (dysarthria), and mood swings, and has material basis in a mutation of the SPG20 gene.

Identifier: DOID:0050886
Synonyms: autosomal recessive spastic paraplegia 20; autosomal recessive spastic paraplegia Troyer type; autosomal recessive spastic paraplegia type 20; childhood-onset spastic paraparesis with distal muscle wasting; Cross-McKusick syndrome; hereditary spastic paraplegia 20
Parent terms: is a autosomal recessive disease; is a hereditary spastic paraplegia
Evidence codes: IEA electronic annotation

Associated genes (2):
- spartb (spartin b): implicated via orthology, IEA based on SPART (Hsa), Spart (Mmu), spartin (Dme)
- sparta (spartin a): implicated via orthology, IEA based on SPART (Hsa), Spart (Mmu), spartin (Dme)
